Organism: Homo sapiens
Source: Enrichr library lncHUB lncRNA Co-Expression
Set type: genes whose expression correlates most with the named gene across public RNA-seq samples
Resource: https://amp.pharm.mssm.edu/lnchub/

Genes (100):
- ANKRD30BL (ankyrin repeat domain 30B like)
- BECN2 (beclin 2)
- C20orf173 (chromosome 20 open reading frame 173)
- CATSPER4 (cation channel sperm associated 4)
- CBLL2 (Cbl proto-oncogene like 2)
- CCT8L2 (chaperonin containing TCP1 subunit 8 like 2)
- CIMAP1A (ciliary microtubule associated protein 1A)
- CST8 (cystatin 8)
- CYB5R3 (cytochrome b5 reductase 3)
- CYLC2 (cylicin 2)
- DAOA (D-amino acid oxidase activator)
- DEFB116 (defensin beta 116)
- DEFB118 (defensin beta 118)
- DKKL1 (dickkopf like acrosomal protein 1)
- FAM221B (family with sequence similarity 221 member B)
- GOLGA6A (golgin A6 family member A)
- GOLGA6B (golgin A6 family member B)
- GOLGA6C (golgin A6 family member C)
- GOLGA6D (golgin A6 family member D)
- GOLGA6L2 (golgin A6 family like 2)
- GOLGA8F (golgin A8 family member F)
- GSTT4 (glutathione S-transferase theta 4)
- IFNA4 (interferon alpha 4)
- IQCF2 (IQ motif containing F2)
- MRGPRG (MAS related GPR family member G)
- MTLN (mitoregulin)
- NFILZ (NFIL3 like basic leucine zipper)
- OR10AG1 (olfactory receptor family 10 subfamily AG member 1)
- OR10C1 (olfactory receptor family 10 subfamily C member 1)
- OR10G3 (olfactory receptor family 10 subfamily G member 3)
- OR10G6 (olfactory receptor family 10 subfamily G member 6)
- OR10K1 (olfactory receptor family 10 subfamily K member 1)
- OR10K2 (olfactory receptor family 10 subfamily K member 2)
- OR13C8 (olfactory receptor family 13 subfamily C member 8)
- OR14J1 (olfactory receptor family 14 subfamily J member 1)
- OR1A1 (olfactory receptor family 1 subfamily A member 1)
- OR1K1 (olfactory receptor family 1 subfamily K member 1)
- OR1N2 (olfactory receptor family 1 subfamily N member 2)
- OR1S1 (olfactory receptor family 1 subfamily S member 1)
- OR1S2 (olfactory receptor family 1 subfamily S member 2)
- OR2AT4 (olfactory receptor family 2 subfamily AT member 4)
- OR2B11 (olfactory receptor family 2 subfamily B member 11)
- OR2B3 (olfactory receptor family 2 subfamily B member 3)
- OR2F2 (olfactory receptor family 2 subfamily F member 2)
- OR2M7 (olfactory receptor family 2 subfamily M member 7)
- OR2T27 (olfactory receptor family 2 subfamily T member 27)
- OR2T3 (olfactory receptor family 2 subfamily T member 3)
- OR2T34 (olfactory receptor family 2 subfamily T member 34)
- OR2T7 (olfactory receptor family 2 subfamily T member 7 (gene/pseudogene))
- OR2Z1 (olfactory receptor family 2 subfamily Z member 1)
- OR4C5 (olfactory receptor family 4 subfamily C member 5)
- OR4D11 (olfactory receptor family 4 subfamily D member 11)
- OR4D5 (olfactory receptor family 4 subfamily D member 5)
- OR4D9 (olfactory receptor family 4 subfamily D member 9)
- OR4K2 (olfactory receptor family 4 subfamily K member 2)
- OR4X1 (olfactory receptor family 4 subfamily X member 1)
- OR51V1 (olfactory receptor family 51 subfamily V member 1)
- OR52B2 (olfactory receptor family 52 subfamily B member 2)
- OR5A1 (olfactory receptor family 5 subfamily A member 1)
- OR5C1 (olfactory receptor family 5 subfamily C member 1)
- OR5W2 (olfactory receptor family 5 subfamily W member 2)
- OR6K6 (olfactory receptor family 6 subfamily K member 6)
- OR6S1 (olfactory receptor family 6 subfamily S member 1)
- OR6Y1 (olfactory receptor family 6 subfamily Y member 1)
- OR8B12 (olfactory receptor family 8 subfamily B member 12)
- OR8U3 (olfactory receptor family 8 subfamily U member 3)
- OR9Q1 (olfactory receptor family 9 subfamily Q member 1)
- PPIAL4H (peptidylprolyl isomerase A like 4H)
- PROP1 (PROP paired-like homeobox 1)
- SLC19A4P (solute carrier family 19 member 4, pseudogene)
- SLC35G3 (solute carrier family 35 member G3)
- SLC35G4 (solute carrier family 35 member G4)
- SLC35G5 (solute carrier family 35 member G5)
- SPATA3 (spermatogenesis associated 3)
- SPMAP1 (sperm microtubule associated protein 1)
- SUN5 (Sad1 and UNC84 domain containing 5)
- TAAR5 (trace amine associated receptor 5)
- TAS2R16 (taste 2 receptor member 16)
- TEX54 (testis expressed 54)
- TMEM225 (transmembrane protein 225)
- TMPRSS12 (transmembrane serine protease 12)
- TRIM52 (tripartite motif containing 52)
- TRIM75 (tripartite motif containing 75)
- USP17L11 (ubiquitin specific peptidase 17 like family member 11)
- USP17L13 (ubiquitin specific peptidase 17 like family member 13)
- USP17L18 (ubiquitin specific peptidase 17 like family member 18)
- USP17L19 (ubiquitin specific peptidase 17 like family member 19)
- USP17L20 (ubiquitin specific peptidase 17 like family member 20)
- USP17L21 (ubiquitin specific peptidase 17 like family member 21)
- USP17L22 (ubiquitin specific peptidase 17 like family member 22)
- USP17L23 (ubiquitin specific peptidase 17 like family member 23)
- USP17L25 (ubiquitin specific peptidase 17 like family member 25)
- USP17L26 (ubiquitin specific peptidase 17 like family member 26)
- USP17L27 (ubiquitin specific peptidase 17 like family member 27)
- USP17L28 (ubiquitin specific peptidase 17 like family member 28)
- USP17L29 (ubiquitin specific peptidase 17 like family member 29)
- USP17L30 (ubiquitin specific peptidase 17 like family member 30)
- USP17L5 (ubiquitin specific peptidase 17 like family member 5)
- ZCCHC13 (zinc finger CCHC-type containing 13)
- ZIM3 (zinc finger imprinted 3)

Gene list: LINC02162
